Phenotype: decreased brain tyrosine 3-monooxygenase activity
Species: Rattus norvegicus
Database: Rat Genome Database, Mammalian Phenotype annotations
Description: reduction in the ability to catalyze the conversion of the amino acid L-tyrosine to L-3,4-dihydroxyphenylalanine in the brain
Identifier: MP:0020078
Synonyms: decreased brain tyrosine hydroxylase activity
Parent terms: is a decreased brain enzyme/coenzyme activity; is a abnormal brain tyrosine 3-monooxygenase activity; is a decreased tyrosine 3-monooxygenase activity

Genes whose perturbation gives this phenotype (2):
- Park7 (Parkinsonism associated deglycase): PMID:24969022
- Pink1 (PTEN induced kinase 1): PMID:24969022
